# nonsyndromic congenital nail disorder 3

Organism: Homo sapiens
Source: Alliance of Genome Resources disease annotations
Evidence codes: IAGP association of genotype and phenotype

A nonsyndromic congenital nail disorder that is characterized by white discoloration of the nails.

Associated genes (1):
- PLCD1 (phospholipase C delta 1): implicated, IAGP

Identifier: DOID:0080081
Synonyms: LEUKONYCHIA TOTALIS AND/OR PARTIALIS; NDNC3; PLCD1-RELATED CONDITION
Parent terms: is a autosomal dominant disease; is a autosomal recessive disease; is a nonsyndromic congenital nail disorder; is a Leukonychia Totalis
